# I6 neuron

Organism: Caenorhabditis elegans
Source: WormBase anatomy annotations

Neuron class of one pharyngeal interneuron, posterior sensory.

Genes expressed here (22):
- flp-4 (FMRF-Like Peptide): WBPaper00024197 | enriched, WBPaper00061651; WBPaper00065841
- exc-7 (RRM domain-containing protein): WBPaper00058767 | enriched, WBPaper00065841
- ser-7 (G-protein coupled receptors family 1 profile domain-containing protein): WBPaper00026843 | enriched, WBPaper00061651; WBPaper00065841
- ceh-34 (Homeobox protein ceh-34): WBPaper00037049; WBPaper00060123 | enriched, WBPaper00061651; WBPaper00065841
- nlp-3 (Neuropeptide-Like Protein): WBPaper00004975 | enriched, WBPaper00065841
- egl-36 (Potassium voltage-gated channel protein egl-36): WBPaper00002851 | enriched, WBPaper00065841
- ncr-1 (NPC intracellular cholesterol transporter 1 homolog 1): WBPaper00024550 | enriched, WBPaper00065841
- unc-9 (Innexin;Innexin unc-9): WBPaper00034741
- mir-234 (ncRNA): WBPaper00056892
- spp-12 (Saposin B-type domain-containing protein): WBPaper00041035
- alr-1 (Homeobox ARX homolog alr-1): WBPaper00026656; WBPaper00060123
- F41C3.8 (MARVEL domain-containing protein): WBPaper00005281 | enriched, WBPaper00065841
- glr-8 (Ionotropic glutamate receptor L-glutamate and glycine-binding domain-containing protein): WBPaper00004567; WBPaper00060815 | enriched, WBPaper00061651; WBPaper00065841
- eat-4 (Major facilitator superfamily (MFS) profile domain-containing protein;putative vesicular glutamate transporter eat-4): partial, WBPaper00050855
- irx-1 (Putative iroquois-class homeodomain protein irx-1): WBPaper00060123 | enriched, WBPaper00065841
- frpr-18 (FMRFamide peptide receptor frpr-18): WBPaper00050063
- gpa-1 (Guanine nucleotide-binding protein alpha-1 subunit): WBPaper00060815 | enriched, WBPaper00065841
- ceh-27 (Homeobox domain-containing protein): WBPaper00060123 | enriched, WBPaper00061651; WBPaper00065841
- glr-7 (GLutamate Receptor family (AMPA)): WBPaper00004567 | enriched, WBPaper00065841
- unc-47 (Vesicular GABA transporter): WBPaper00050266
- ric-19 (Resistance to inhibitors of cholinesterase protein 19): WBPaper00004371
- unc-17 (Vesicular acetylcholine transporter unc-17)

Genes expressed here: WBPaper00060123 (13):
ceh-100, ceh-21, ceh-30, ceh-38, ceh-39, ceh-41, ceh-44, ceh-48, ceh-58, ceh-74, ceh-82, ceh-88, ceh-89

Genes expressed here: enriched, WBPaper00061651 (23):
- K02F2.5 (Conserved secreted protein)
- egl-21 (Carboxypeptidase E)
- pgal-1 (putative peptidyl-alpha-hydroxyglycine alpha-amidating lyase pgal-1)
- Y57G11C.1142 (uncharacterized protein)
- ND1 (NADH dehydrogenase subunit 1)
- snt-4 (C2 domain-containing protein)
- gst-5 (glutathione transferase;putative glutathione S-transferase 5)
- znf-474 (C2HC/C3H-type domain-containing protein)
- lntl-1 (LIN-24 (Twenty-four) Like)
- hsp-16.11 (Heat shock protein Hsp-16.1/Hsp-16.11)
- gst-7 (putative glutathione S-transferase 7)
- ZK380.6 (uncharacterized protein)
- trpa-1 (Ion transport domain-containing protein;Transient receptor potential cation channel subfamily A member 1 homolog)
- F56F10.2 (F-box domain-containing protein)
- lron-10 (eLRR (extracellular Leucine-Rich Repeat) ONly)
- F38B7.3 (PH domain-containing protein)
- ZK867.2 (Ionotropic glutamate receptor L-glutamate and glycine-binding domain-containing protein)
- cab-1 (Protein cab-1)
- DH11.5 (C2 domain-containing protein)
- pghm-1 (putative peptidylglycine alpha-hydroxylating monooxygenase 1)
- F44E5.5 (Heat shock protein 70)
- flp-32 (FMRF-Like Peptide)
- F44E5.4 (Heat shock protein 70)

Genes expressed here: enriched, WBPaper00061651; WBPaper00065841 (54):
AH9.6 C08G9.1 C37C3.12 C47E8.9 C50B8.4 C50F4.1 CD4.1 cyp-33C8 del-7 exc-9 exp-2 eya-1 F13H10.6 F26E4.4 F28F5.4 F31E3.2 F46A8.13 F48A9.2 F53F4.2 F55C10.5 F56C4.1 flp-13 flp-26 flp-5 glr-10
hot-7 K06H7.1 K07H8.11 kin-36 lgc-13 lgc-6 lgc-7 lon-2 nlp-6 nlp-67 nlp-68 nssp-22 nssp-74 nssp-86 R07A4.2 rilp-1 srv-7 str-144 str-249 T22F7.4 T25F10.4 tag-120 tbx-2 twk-14 uig-1
vamp-8 Y116A8B.4 Y54H5A.2 ZC449.2

Genes expressed here: enriched, WBPaper00065841 (277):
aak-1, abt-4, acc-1, acr-19, adah-1, amx-2, aqp-5, arrd-26, bath-37, bigr-1, bus-1, C05D10.4, C06G3.3, C08G5.6, C10E2.5, C12D5.10, C13E3.1, C14H10.3, C16B8.4, C16D9.6, C17G10.3, C17H11.1, C34B4.3, C46C2.3, C50B8.6,
C50F4.9, C54D10.5, C54E4.4, C56G2.4, cah-5, cal-1, ceh-2, ceh-54, ckr-1, clec-175, clec-179, clec-258, clec-265, col-182, cpd-2, cpna-4, cpx-2, crh-1, crim-1, cwn-2, cyp-33C1, cyp-33C2, D1053.3, D2096.6, daam-1,
dct-16, degt-1, dhrr-1, dmsr-3, dmsr-4, dop-4, dzpr-1, egl-43, ephx-1, F10D2.10, F13H10.1, F13H6.5, F14B6.2, F15G9.5, F16F9.1, F16F9.4, F18E2.9, F19C6.4, F23H12.3, F26E4.7, F26F2.8, F28C6.5, F29B9.5, F32D1.3, F35H12.1,
F40F9.10, F45D3.2, F46C5.2, F49E11.2, F54D1.6, F55D12.5, F56C9.8, F57G12.14, F58E6.11, fax-1, fbxc-41, fbxc-57, flp-15, flp-34, frpr-5, gadr-4, gap-1, gei-1, glb-16, glb-27, glb-9, glc-4, glct-6, gldi-7, glr-2,
glr-9, gon-2, gpa-2, gpla-1, gpx-1, grdn-1, gsr-1, gur-3, H03E18.2, H10D18.5, hex-5, hil-7, hmit-1.3, hot-3, hot-4, hot-8, hum-6, idpa-2, idpp-10, igcm-4, ins-10, irld-65, jkk-1, K01A12.3, K02E10.6,
K06H7.8, K07C10.3, K11E4.6, kcnl-1, kcnl-3, klu-1, kqt-1, lact-7, lat-1, let-522, lgc-1, lgc-14, lgc-15, lgc-17, lgc-18, lgc-19, lgc-29, lgc-39, lgc-58, lgc-8, lgx-1, lim-7, lury-1, M7.8, mapk-15,
mgl-1, nab-1, ncam-1, ncs-4, ncx-1, nep-11, nhr-125, nhr-136, nhr-15, nhr-183, nhr-186, nhr-194, nhr-213, nhr-275, nhr-35, nhr-98, nlp-10, nlp-7, nlp-79, nmgp-1, npr-20, npr-21, npr-27, npr-28, npr-6,
nsph-1.1, nssp-20, nssp-38, nssp-41, nssp-5, nssp-51, nssp-58, nssp-66, nssp-81, nxnr-1, pag-3, pde-5, pha-4, pho-8, piki-1, pqn-36, pqn-73, pqn-89, prhg-1, pros-1, psd-1, ptrg-1, pugs-2, R02E12.12, R07B1.11,
R07B1.13, R07B1.7, R10H10.4, R11F4.2, R11G10.3, R13H4.7, rga-6, rig-3, rig-5, ser-5, sox-4, sprr-2, sqr-1, sra-10, srab-4, srb-12, srbc-16, srbc-17, srbc-18, srbc-19, srd-49, srd-51, srg-42, srh-211, srh-39,
srr-4, srsx-20, sru-45, srx-2, str-125, str-204, syd-1, T05A7.6, T05C1.1, T07D4.2, T11F9.1, T13C2.2, T25E4.2, T27A1.2, tat-2, ten-1, trpa-2, tsp-11, tsp-13, tsp-3, twk-30, ubc-17, vab-10, W02A2.9, W06F12.2,
Y116A8B.1, Y116A8C.29, Y37D8A.16, Y44A6D.6, Y45F10D.2, Y47G6A.13, Y48C3A.5, Y50D4B.1, Y52B11A.4, Y53F4B.12, Y54E2A.10, Y54E2A.9, Y64H9A.2, Y66D12A.24, Y75B7AR.1, Y9D1A.2, ZC443.2, ZC449.5, ZC455.1, ZK1010.8, ZK1320.13, ZK380.5, ZK721.3, ZK757.1, ZK813.4,
ztf-11, ztf-14

Identifier: WBbt:0004739
Parent terms: is a pharyngeal interneuron; part of terminal bulb
